mmu-miR-499-5p
Mus musculus, DIANA-TarBase v9

Targets supported by HITS-CLIP (425):
Fubp3, Gnptab, Zfp292, Cep126, Skil, Srpra, Dmrt2, Gabpb1, Edem1, Poldip2, Armcx4, Fads1, Mrpl39, Msn, Lgr4, Ksr1, Scml4, AW209491, Cul1, Cep350, Hectd1, Myo5a, Napg, Nup88, Cnot9,
Gtf2a1, Ube2f, Trak2, Hdac2, Fam149b, Purb, Slc35f5, Lrch3, Atr, Usp28, Senp5, Nav2, Rest, Ric1, Syne2, Trim8, Pim3, Zfp26, Ubap1, Fam91a1, Gdi2, Trim55, Nfib, Zdhhc16, Tcf7,
Lmod2, Rock2, Tead1, Ubr3, Ddx47, Plxna4, Zc2hc1a, Fhip2a, Setd5, Trp53inp1, Nbn, Taf15, Zbtb37, Nucb2, Vcf2, Dhrs11, Col12a1, Bmpr2, Hipk3, Phip, Mtss1, Virma, Larp4b, Hsd17b12, Prkx,
Fam8a1, Grb10, Zbtb20, Glg1, Nucks1, Nrbp1, Klhl21, Klf7, Dyrk1a, Ywhab, Srrm2, Klhl28, Ppme1, Setd2, Spop, Adam10, Asb11, Naa25, Kat6a, Mycbp2, Zfp106, Fermt2, Mrpl38, Yod1, Marf1,
Ankrd40, Vgll3, Lcor, Snap29, Zbtb41, Apc, Prpf4b, Epc2, Rsbn1l, Dr1, Lpp, Smim14, Pmaip1, Dock5, Lpin1, Kif5b, Marchf6, Sos2, Ubn1, Kmt2a, Ccdc141, Usp25, Rcn2, Eml4, Sema3a,
Hnrnpab, Slc3a2, Snai2, Egr3, Crebrf, Pum2, Taf1, Bdp1, Tceal8, Nsd1, Rbm26, Ptpn4, Bbx, Hnrnpd, Heatr5a, Tmem39a, Yes1, Prdm4, Ppp3cb, Sucla2, Ipo7, Srl, Mrpl13, Mogs, Wsb1,
Tmem263, Cnot2, Slc16a2, Gapvd1, Baz1a, Dnajb1, Vps35, Postn, Nae1, Tbc1d1, Rragc, Nisch, Bmp2k, Arid2, Nceh1, Sdc2, Setbp1, Retreg1, Tbc1d5, Ktn1, Rnf123, Ptbp3, Pex13, Zbtb18, Arhgap23,
Ttll4, Macf1, Usp6nl, Itgb1, Cdk6, Irx3, Pnn, Zeb2, Ccnl1, Ddx6, Extl3, Dip2c, Ptp4a2, Mcl1, Dcaf10, Usp9x, Ube2z, Rnft1, Klhl41, Aldh1b1, Pbrm1, Ankhd1, Ccnt2, Tab3, Pcbp2,
Dsp, Ak4, Uba1, Ube2j1, Ado, Rack1, Epb41l2, Tlk1, Tcf4, Rnf44, Vcl, Wdr7, Rfx7, Mlip, Map1b, Cul3, Tanc1, Cct5, Mmut, Kif20b, Rsu1, Fam222b, Ddx3x, Sec24b, Shb,
Socs7, Map4k5, 2610008E11Rik, Ap2b1, Zfp629, Bfar, Lmo7, Fem1a, Aebp2, Dram2, C2cd3, Ep300, Tmem47, Emc2, Hagh, Ipo5, Bach2, Zeb1, Galnt2, Tet2, Ankrd17, Slc44a1, Rap1gap2, Alg11, Zfp827,
Svil, Frmd4a, Unc45b, Ttn, Fabp3, Pcdh19, Ryr2, Zfr, Ctnnal1, Gosr1, Ppm1l, Tmem64, Mob1b, Pde5a, Ell2, Ppp1r21, Zfyve16, Plekhf2, Errfi1, Nfx1, Tmem106b, Cited2, Dtymk, Nck2, Rps6ka3,
Ing3, Nup205, Arid5b, Nbr1, Ugcg, Rb1cc1, Cbfa2t3, Cnnm4, Golga3, Chml, Gcc2, Gmfb, Git2, Ugp2, Clic4, Tm9sf2, Cers6, Herc2, Hbegf, Mdn1, Arhgap12, Nap1l1, Asb4, Ubr4, Zfp568,
Smc4, Usp12, Nav3, Med7, Creb3l2, Rai14, Sfpq, Reep5, Cap2, Psmc2, Anln, Acadsb, Plagl2, Vim, Zfp281, Hyou1, Mast2, Rbm18, Zfp760, Arrdc3, Ash1l, Dio2, Stau2, Bbs5, Rbbp6,
Dst, Ifrd2, Prrc2c, Ubp1, Zfp62, Btbd7, Tpp2, Hk1, Ralgapb, Cdc14a, Pdpk1, Nfat5, Prune2, Dhx36, Dido1, Usp47, Dlc1, Itsn1, Sirpa, Zzef1, Orc6, Ccnk, Ndufs4, Mrs2, Pten,
Rbm6, Ythdf3, Farp1, Mtx3, Gtf2b, Arhgef17, Garre1, Ubl7, Kmt2c, Agl, Sptb, Copb2, Actn3, Smg1, Kdm3b, Fam168a, Hectd4, Vcpip1, Bltp2, Sp3, Fbxl19, Akap10, Api5, E2f6, Trmt2b,
Wee1, Chordc1, Cwf19l2, Rars2, Ppp2r1a, Zbtb43, Tbl1xr1, Eeig2, Prkci, Ggnbp2, Tgfbr1, Ylpm1, Herc3, Mtdh, Tnrc6c, Tmem123, Col5a2, Spata13, Irf2bpl, Mon2, Gatad1, Eri3, Tfam, Cnot6, Dnajc10,
Rnf19b, Cpsf6, Pi15, Tmx3, Psma1, Otud1, Tubb4b, Id3, Lrif1, Tmbim6, Nono, Cog3, Parvb, Zfp266, Irs1, Btbd9, Hipk2, Notch2, Ank, Akap9, Ganc, Clock, Grpel1, Zfp113, Cbl
